# abnormal ureter morphology

Organism: Mus musculus
Source: Mouse Genome Informatics, Mammalian Phenotype annotations of single-gene genotypes

any structural anomaly of the tube that conducts the urine from the renal pelvis to the bladder

Genes whose perturbation gives this phenotype (30):
- Adamts1 (ADAM metallopeptidase with thrombospondin type 1 motif 1): Adamts1<tm1Hku>/Adamts1<tm1Hku> PMID:10811842
- Agtr2 (angiotensin II receptor, type 2): Agtr2<tm1Tin>/Y PMID:10024874
- Bmp4 (bone morphogenetic protein 4): Bmp4<tm2Blh>/Bmp4<+> PMID:10749566
- Cirsr (corepressor of RBPJ and splicing regulator): Cir1<tm3a(KOMP)Wtsi>/Cir1<tm3a(KOMP)Wtsi>
- Dact1 (dishevelled-binding antagonist of beta-catenin 1): Dact1<tm1.1Bnrc>/Dact1<tm1.1Bnrc> PMID:19701191
- Dlg1 (discs large MAGUK scaffold protein 1): Dlg1<tm1Jhm>/Dlg1<tm1Jhm> PMID:17172448; Dlg1<tm1Taki>/Dlg1<tm1Taki> PMID:17435047
- Dlg5 (discs large MAGUK scaffold protein 5): Dlg5<tm1Vv>/Dlg5<tm1Vv> PMID:17765678
- Foxd1 (forkhead box D1): Foxd1<tm1Lai>/Foxd1<tm1Lai> PMID:8666231
- Fstl1 (follistatin-like 1): Fstl1<tm1.1Nju>/Fstl1<tm1.1Nju> PMID:22485132
- Gata2 (GATA binding protein 2): Gata2<tm2(Gata2)Jeng>/Gata2<tm2(Gata2)Jeng> PMID:18233958
- Gfra1 (glial cell line derived neurotrophic factor family receptor alpha 1): Gfra1<tm1Bjh>/Gfra1<tm1Bjh> PMID:10682708
- Itga8 (integrin alpha 8): Itga8<tm1Lfr>/Itga8<tm1Lfr> PMID:9054500
- Lamc1 (laminin, gamma 1): Lamc1<tm1Umr>/Lamc1<tm1Umr> PMID:12015298
- Lifr (LIF receptor alpha): Lifr<tm1Imx>/Lifr<tm1Imx> PMID:28334964; Lifr<tm1Imx>/Lifr<+> PMID:28334964
- Lzts2 (leucine zipper, putative tumor suppressor 2): Lzts2<tm1.1Zsu>/Lzts2<tm1.1Zsu> PMID:21949185
- m10Anu: m10Anu/m10Anu PMID:23469164
- m2Anu: m2Anu/m2Anu PMID:23469164
- m3Anu: m3Anu/m3Anu PMID:23469164
- Megf8 (multiple EGF-like-domains 8): Megf8<hlb611>/Megf8<hlb611> PMID:18043505
- Pax2 (paired box 2): Pax2<1Neu>/Pax2<+> PMID:17881463
- Pdgfra (platelet derived growth factor receptor, alpha polypeptide): Pdgfra<tm12.1Sor>/Pdgfra<+> PMID:19217431; Pdgfra<tm13.1Sor>/Pdgfra<+> PMID:19217431
- Rala (Ras like proto-oncogene A): Rala<tm1a(EUCOMM)Wtsi>/Rala<tm1a(EUCOMM)Wtsi>
- Ret (ret proto-oncogene): Ret<tm1Cos>/Ret<tm1Cos> PMID:7595168; Ret<tm11(RET)Jmi>/Ret<tm11(RET)Jmi> PMID:16452504; Ret<tm8(RET)Jmi>/Ret<tm8(RET)Jmi> PMID:16452504
- Robo2 (roundabout guidance receptor 2): Robo2<tm1Mrt>/Robo2<tm1Mrt> PMID:15130495
- Scarb2 (scavenger receptor class B, member 2): Scarb2<tm1Psa>/Scarb2<tm1Psa> PMID:12620969
- Slit2 (slit guidance ligand 2): Slit2<tm1Matl>/Slit2<tm1Matl> PMID:15130495
- Spry1 (sprouty RTK signaling antagonist 1): Spry1<tm1.1Jdli>/Spry1<tm1.1Jdli> PMID:15691764
- Tbx18 (T-box18): Tbx18<tm1.1Mwmy>/Tbx18<tm1.1Mwmy> PMID:24016759
- Tfcp2l1 (transcription factor CP2-like 1): Tfcp2l1<Gt(pLSABetageo)1Sjt>/Tfcp2l1<Gt(pLSABetageo)1Sjt> PMID:15778975
- Tshz3 (teashirt zinc finger family member 3): Tshz3<tm1Lafa>/Tshz3<tm1Lafa> PMID:18776146

Further genes annotated to more specific terms (67):
- 1700067K01Rik (RIKEN cDNA 1700067K01 gene)
- Adamts18 (ADAM metallopeptidase with thrombospondin type 1 motif 18)
- Adamts3 (ADAM metallopeptidase with thrombospondin type 1 motif 3)
- Anp32b (acidic nuclear phosphoprotein 32 family member B)
- Aqp2 (aquaporin 2)
- Axin1 (axin 1)
- b2b1298Clo
- b2b1511.1Clo
- b2b1511Clo
- b2b2696.2Clo
- B9d2 (B9 protein domain 2)
- Bmp5 (bone morphogenetic protein 5)
- Bmp7 (bone morphogenetic protein 7)
- Chst11 (carbohydrate sulfotransferase 11)
- Chtop (chromatin target of PRMT1)
- Cldn4 (claudin 4)
- Clmp (CXADR-like membrane protein)
- Cntrl (centriolin)
- Ctnnbip1 (catenin beta interacting protein 1)
- Cyfip2 (cytoplasmic FMR1 interacting protein 2)
- Dh (dominant hemimelia)
- Dis3l2 (DIS3 like 3'-5' exoribonuclease 2)
- Dym (dymeclin)
- Emx2 (empty spiracles homeobox 2)
- Eya1 (EYA transcriptional coactivator and phosphatase 1)
- Fmn1 (formin 1)
- Foxc1 (forkhead box C1)
- Foxd2 (forkhead box D2)
- Gas2l2 (growth arrest-specific 2 like 2)
- Gdf11 (growth differentiation factor 11)
- Gdnf (glial cell line derived neurotrophic factor)
- Greb1l (growth regulation by estrogen in breast cancer-like)
- Grem1 (gremlin 1, DAN family BMP antagonist)
- Ilk (integrin linked kinase)
- Krd (kidney and retinal defects)
- Lama5 (laminin, alpha 5)
- Lhx1 (LIM homeobox protein 1)
- Lrp4 (low density lipoprotein receptor-related protein 4)
- Ltap1 (lipid transport auxiliary protein 1)
- Lx (luxate)
- Mocos (molybdenum cofactor sulfurase)
- Morc2a (microrchidia 2A)
- Mybphl (myosin binding protein H-like)
- Myo9a (myosin IXa)
- Nfia (nuclear factor I/A)
- Npat (nuclear protein in the AT region)
- Npnt (nephronectin)
- Plxnb2 (plexin B2)
- Robo1 (roundabout guidance receptor 1)
- Rpgrip1l (Rpgrip1-like)
- Rps9 (ribosomal protein S9)
- Sall1 (spalt like transcription factor 1)
- Sh3pxd2a (SH3 and PX domains 2A)
- Six1 (sine oculis-related homeobox 1)
- Slc25a20 (solute carrier family 25 (mitochondrial carnitine/acylcarnitine translocase), member 20)
- Slc3a1 (solute carrier family 3, member 1)
- Slc41a3 (solute carrier family 41, member 3)
- Smg9 (SMG9 nonsense mediated mRNA decay factor)
- Smpd4 (sphingomyelin phosphodiesterase 4)
- Tcf7l2 (transcription factor 7 like 2, T cell specific, HMG box)
- Traf6 (TNF receptor-associated factor 6)
- Unk (unkempt family zinc finger)
- Upk2 (uroplakin 2)
- us (urogenital syndrome)
- Vamp5 (vesicle-associated membrane protein 5)
- Xpl (X-linked polydactyly)
- Zng1 (Zn regulated GTPase metalloprotein activator 1)

Identifier: MP:0000534
Parent terms: is a abnormal renal/urinary system morphology
Child terms with annotated genes: hydroureter (32); short ureter (8); bifid ureter (13); large ureter (5); dilated ureter (17); ureter obstruction (8); ureter stenosis (4); abnormal ureter development (11); absent ureter (19); ureter hypoplasia (3); abnormal ureter smooth muscle morphology (8); abnormal ureter urothelium morphology (3); ectopic ureter (4); double ureter (19); blind ureter (8); abnormal ureter topology (4)
